Gene set: P03188
Species: Homo sapiens
Database: Harmonizome dataset Virus MINT Protein-Viral Protein Interactions
Description: viral protein derived from Epstein-Barr virus (strain B95-8) (Virus MINT)
Set type: viral protein
Association: protein-viral protein associations from curated protein interaction studies
Measurement: association by literature curation

Genes (13):
- AP2B1 (adaptor related protein complex 2 subunit beta 1)
- FAM168B (family with sequence similarity 168 member B)
- FBLN5 (fibulin 5)
- FN1 (fibronectin 1)
- GPRASP1 (G protein-coupled receptor associated sorting protein 1)
- GRN (granulin precursor)
- LAMB1 (laminin subunit beta 1)
- LTBP4 (latent transforming growth factor beta binding protein 4)
- LZTS2 (leucine zipper tumor suppressor 2)
- PDE6G (phosphodiesterase 6G)
- TRAF2 (TNF receptor associated factor 2)
- VIM (vimentin)
- VWF (von Willebrand factor)
